Set: increased thoracic vertebrae number
Species: Mus musculus (genes given as human orthologs)
Database: Harmonizome dataset MPO Gene-Phenotype Associations
Description: increased number of the thirteen bony segments of the spine located anterior to the lumbar vertebrae and posterior to the cervical vertebrae (Mammalian Phenotype Ontology, MP_0004651)
Link: http://www.informatics.jax.org/searches/Phat.cgi?id=MP:0004651
Set type: phenotype
Association: gene-phenotype associations from phenotyping studies of knockout mice
Measurement: association by various assays depending on phenotype

Genes (10):
- ZBTB16 (zinc finger and BTB domain containing 16)
- DSCC1 (DNA replication and sister chromatid cohesion 1)
- HOXA10 (homeobox A10)
- RPL38 (ribosomal protein L38)
- NPR3 (natriuretic peptide receptor 3)
- KDM7A (lysine demethylase 7A)
- ACVR2B (activin A receptor type 2B)
- GDF11 (growth differentiation factor 11)
- OAS1 (2'-5'-oligoadenylate synthetase 1)
- PCSK5 (proprotein convertase subtilisin/kexin type 5)
